Organism: Homo sapiens
Source: GeneSigDB
Tissue: Kidney
Study organism: Human
Platform: Custom cDNA Array
Source paper: PMID 11493696, TableS31

Genes (60):
- ADH6 (alcohol dehydrogenase 6 (class V))
- SUCLG1 (succinate-CoA ligase GDP/ADP-forming subunit alpha)
- DPEP1 (dipeptidase 1)
- FBP1 (fructose-bisphosphatase 1)
- PCK1 (phosphoenolpyruvate carboxykinase 1)
- PCCA (propionyl-CoA carboxylase subunit alpha)
- COL16A1 (collagen type XVI alpha 1 chain)
- XPNPEP2 (X-prolyl aminopeptidase 2)
- ACSM3 (acyl-CoA synthetase medium chain family member 3)
- KNG1 (kininogen 1)
- KCNJ15 (potassium inwardly rectifying channel subfamily J member 15)
- ATP1A1 (ATPase Na+/K+ transporting subunit alpha 1)
- PIPOX (pipecolic acid and sarcosine oxidase)
- GLDC (glycine decarboxylase)
- ALDH6A1 (aldehyde dehydrogenase 6 family member A1)
- GPC3 (glypican 3)
- PPARGC1A (PPARG coactivator 1 alpha)
- PLG (plasminogen)
- MT1B (metallothionein 1B)
- MT1X (metallothionein 1X)
- MT1M (metallothionein 1M)
- GP2 (glycoprotein 2)
- S100A2 (S100 calcium binding protein A2)
- GRB14 (growth factor receptor bound protein 14)
- HSD11B2 (hydroxysteroid 11-beta dehydrogenase 2)
- UGT2B7 (UDP glucuronosyltransferase family 2 member B7)
- ASS1 (argininosuccinate synthase 1)
- CASR (calcium sensing receptor)
- DDC (dopa decarboxylase)
- UGT2B4 (UDP glucuronosyltransferase family 2 member B4)
- GLYAT (glycine-N-acyltransferase)
- BBOF1 (basal body orientation factor 1)
- SCNN1A (sodium channel epithelial 1 subunit alpha)
- CLIC5 (CLIC family member 5)
- MT1F (metallothionein 1F)
- ALDOB (aldolase, fructose-bisphosphate B)
- MT1E (metallothionein 1E)
- SLC22A3 (solute carrier family 22 member 3)
- SFRP1 (secreted frizzled related protein 1)
- PAH (phenylalanine hydroxylase)
- PIGF (phosphatidylinositol glycan anchor biosynthesis class F)
- ALDH4A1 (aldehyde dehydrogenase 4 family member A1)
- FABP1 (fatty acid binding protein 1)
- HADH (hydroxyacyl-CoA dehydrogenase)
- EGF (epidermal growth factor)
- OVGP1 (oviductal glycoprotein 1)
- SERPINA5 (serpin family A member 5)
- MT1H (metallothionein 1H)
- MT1G (metallothionein 1G)
- CALB1 (calbindin 1)
- ACY1 (aminoacylase 1)
- SCD5 (stearoyl-CoA desaturase 5)
- MAL (mal, T cell differentiation protein (MAL blood group))
- GATM (glycine amidinotransferase)
- STARD4 (StAR related lipid transfer domain containing 4)
- GRK4 (G protein-coupled receptor kinase 4)
- SLC13A3 (solute carrier family 13 member 3)
- ACSF2 (acyl-CoA synthetase family member 2)
- SNAP25 (synaptosome associated protein 25)
- SLC22A8 (solute carrier family 22 member 8)

Signature: Kidney_Takahashi01_77genes
Table 3. Commonly down-regulated genes in clear cell renal cell carcinoma (RCC) Seventy-seven genes or expressed sequence tags (ESTs) that are at least 3-fold downregulated in at least 75% of RCC (n = 29). Average fold reflect average ratios of all nonflagged spots. Percentage of RCC is the fraction of tumors that had at least 2-fold down-regulation.
